46,XY complete gonadal dysgenesis
Homo sapiens, Rat Genome Database disease ontology annotations

A gonadal dysgenesis that is characterized by a normal 46,XY karyotype along with a progressive loss of germ cells on the developing gonads of an embryo.

Identifier: DOID:14448
Synonyms: 46,XY DSD/46,XY CGD; 46 XY gonadal dysgenesis; 46, XY Gonadal Sex Reversal; 46,XY sex reversal; Pure Gonadal Dysgenesis 46,XY; Swyer Syndrome
Parent terms: is a gonadal dysgenesis; is a 46, XY Disorders of Sex Development
Child terms with annotated genes: congenital adrenal insufficiency (1); 46,XY gonadal dysgenesis with minifascicular neuropathy (1); 46,XY sex reversal 11 (1); 46,XY sex reversal 6 (1); 46,XY sex reversal 9 (2); 46,XY sex reversal 4 (1); 46,XY sex reversal 3 (4); 46,XY sex reversal 8 (2); 46,XY sex reversal 7 (1); 46,XY sex reversal 10 (1); 46,XY sex reversal 5 (1); 46,XY sex reversal 2 (1); 46,XY sex reversal 1 (1); gonadoblastoma (2); Myoectodermal Gonadal Dysgenesis Syndrome (2); Meacham Winn Culler Syndrome (1); Anorchia (1)
Evidence codes: EXP inferred from experiment; IAGP association of genotype and phenotype; ISS sequence or structural similarity

Genes annotated directly (7):
- SRY (sex determining region Y): EXP from CTD PMID:27576690; IAGP PMID:2247151; IAGP PMID:8257986
- DHH (desert hedgehog signaling molecule): ISS from MouseDO | susceptibility, IAGP PMID:11017805
- CBX2 (chromobox 2): IAGP from ClinVar PMID:25741868
- DMRT1 (doublesex and mab-3 related transcription factor 1): IAGP from ClinVar PMID:25741868
- DMRT2 (doublesex and mab-3 related transcription factor 2): IAGP from ClinVar PMID:25741868
- NR5A1 (nuclear receptor subfamily 5 group A member 1): EXP from CTD PMID:10369247
- CHD7 (chromodomain helicase DNA binding protein 7): IAGP from ClinVar PMID:25741868

Further genes annotated to more specific terms (15):
AKR1C2, AKR1C4, CYP11A1, DHX37, GATA4, MAP3K1, NR0B1, PPP2R3C, SCN2A, SLC35A2, SOX9, STAT1, WT1, ZFPM2, ZFPM2-AS1
